Cell type: Regulatory T (Treg) cell, Ascites, Ovarian Cancer
Species: Homo sapiens
Database: CellMarker 2.0
Cell Ontology: CL:0000815
Papers: Proliferation of CD4CD25Foxp3 regulatory T lymphocytes in ex vivo expanded ascitic fluid from primary and recurrent ovarian carcinoma. Journal of gynecologic oncology 2010 (PMID 20379446)
Tissue: Ascites
Condition: Ovarian Cancer

Marker genes (3):
- CD4 (CD4 molecule): experiment (PMID 20379446)
- IL2RA (interleukin 2 receptor subunit alpha): reported as CD25; experiment (PMID 20379446)
- FOXP3 (forkhead box P3): experiment (PMID 20379446)
